homocysteine metabolic process
Schizosaccharomyces pombe, Gene Ontology annotations

The chemical reactions and pathways involving homocysteine, the amino acid alpha-amino-gamma-mercaptobutanoic acid. Homocysteine is an important intermediate in the metabolic reactions of its S-methyl derivative, methionine.

Identifier: GO:0050667
Synonyms: Hcy metabolic process; Hcy metabolism; homocysteine metabolism
Parent terms: is a sulfur amino acid metabolic process; is a non-proteinogenic amino acid metabolic process
Child terms with annotated genes: transsulfuration (4); L-methionine cycle (7); L-homocysteine biosynthetic process (1)
Aspect: biological process
Evidence codes: IBA biological aspect of ancestor; IEA electronic annotation

Genes annotated directly (3):
- SPOM_SPBC12C2.03C (methionine synthase reductase): involved in, IBA
- SPOM_SPAC1783.01 (methionine synthase reductase): involved in, IBA
- met3 (cystathionine gamma-synthase): involved in, IEA

Further genes annotated to more specific terms (10):
adi1, cbl1, mde1, met17, mri1, mta1, SPOM_SPAC23A1.14C, SPOM_SPAC9.06C, SPOM_SPBC8D2.18C, utr4
